Organism: Homo sapiens
Source: miEAA, NPInter precursor

microRNAs (3):
hsa-mir-148b, hsa-mir-148a, hsa-mir-6838

microRNA set: NONHSAG024245
